# H2AZ1 (H2A.Z variant histone 1) (part 7 of 7)

Organism: Homo sapiens
Source: GTRD 20.06
Method: at least one ChIP-seq meta-cluster of the factor in the promoter, -1000 to +100 bp from the transcription start site

Bound genes, continued:
NPL, TTLL4, FLNA, MGME1, TBCB, TRPC1, FHL3, FRK, PRXL2C, ARL14EP, HERC6, TMSB4XP4, ENSG00000230313, GSN, TTLL6, LRP6, GLUD1P3, ISL1, MUC1, REXO4, PLK4, CYFIP1, ENSG00000130703, NBDY, RN7SK,
TTPA, MACROD2, STAG3L3, NDUFB3, AC003991.1, C2orf42, PREB, HADH, MGAT4C, APP-DT, ENSG00000237352, TRAV5, ICE2, ENSG00000169084, AC008805.2, DDX5, ENSG00000280285, CDKN2B-AS1, AL035045.1, ENSG00000140650, RASSF8, H3P41, THEM4, LOC100421343, FDX1,
ENSG00000119812, ENSG00000233246, SUMO1, DHX33, PRKCZ-DT, DNAJB5, SERPINB7, ENSG00000239872, ENSG00000273106, PPP1R1A, GGT7, METTL13, LIG1, RNA5SP89, ZNF106, ENSG00000253320, ENSG00000283219, ATP8B4, PRRC2A, ENSG00000167807, TMT1B, MMD, CFAP73, RPS11, PSMB8,
IKZF4, RASSF1, RAB3GAP1, TADA2A, ANKRD13A, STK24, CNGA1, ORMDL3, ZNF721, SNHG33, SYNPO2, ENSG00000279809, CNPY3, CYP2T1P, AC104564.3, NDUFB4, ENSG00000260249, MYL6, RNU2-63P, CLTB, C2CD2, INPP5K, AKAP1, ERCC6L, COA6-AS1,
LOC101926964, CPAMD8, PODXL2, PRKACB, ZFP36L2, FIG4, CCDC71L, ENSG00000283208, RPL26P20, NOPCHAP1, THOC5, FOXRED1, PDE4A, CYTH3, TOMM6, PLPP7, ENSG00000225850, MMP28, ZNF451, ACOT7, ENSG00000226133, ZNF646, IREB2, KCTD14, ENSG00000197536,
SLCO1A2, CASC11, FAM184A, RNU6-1038P, WSCD2, IGF2BP2, SPA17, LCP1, TOP1MT, GXYLT2, PDS5A, PTPN14, MC4R, AC092720.1, THAP4, ENSG00000277922, TMEM161A, TTF1, NARF, SUOX, TNFAIP8, CPSF1, CDK6-AS1, MTCO2P21, RBMS3-AS3,
PLEKHA3, AC074044.1, KTN1, LINC00517, CD320, INTS7, RRAGC-DT, DTX1, RPS19, SIGLEC1, RNU6-270P, ENSG00000261215, SLC11A1, ENSG00000251438, USP24, ALDOA, AC097639.1, ENSG00000237438, ERP27, SNHG3, SNORD114-31, ENSG00000257114, AK4, HLA-DQB1, ENSG00000280032,
TBC1D19, ANTXR2, NPHP3, ENSG00000240006, RAB29, EMC1-AS1, ENSG00000258704, ENSG00000255968, CYP1B1-AS1, GORASP2, CCDC14, ABRAXAS1, RPSAP31, MAP4K4, BCAR1, RHEB, NPC2, MEF2C-AS1, ENSG00000248755, DYNC1I1, ARHGEF37, KLC1, NACAP10, LTBP2, PRSS23,
ETFDH, EPM2A-DT, DGCR2, KCNJ12, ZNF394, RAB3D, CABLES1, NMRAL1, SLC35B3, KNSTRN, TAF1B, LINC03065, SLC71A3P, FASTKD1, P4HB, RNU4-67P, STUB1, POLM, MIR4437, ENSG00000257622, KALRN, BTBD1, CEP104, MSRB3, ITM2B,
TESMIN, KDM5C, TMOD1, PPP3R2, ICAM5, RN7SL303P, IRF2BPL, AL691403.2, AJUBA, FER1L4, SLC22A16, MRPS30-DT, ENSG00000243635, RSU1, SNUPN, MED13, ZNF513, TRIM55, RBIS, MTCH2, UPF3B, AC105935.1, TOX4, EAF2, KIAA1328P1,
ENSG00000232947, TMEM67, CHPF2, SLC39A10, ENSG00000272869, HACD1, SLC16A7, PSMD7-DT, PML, ENSG00000259430, TRBV7-3, TSPAN17, LINC02961, OFD1, VAMP3, USP2, METTL25, C19orf53, RAD17, ENSG00000280302, LOC100420864, LOC124903670, RGL2, AC116609.2, DEF8,
AC005703.2, CACNG6, LINC01569, ENSG00000242849, HERPUD2, ZRANB2-DT, AC092119.3, CYB561A3, CPSF3, SLC6A20, ENSG00000283234, ING2, CCDC24, ETV7, AC116351.2, MIR7977, LMTK3, CSNK1A1, GPR63, RFTN1, ELOVL7, GNPTAB, ANXA2R, SRGAP3, RTRAF,
APIP, ABHD18, G2E3, TVP23A, ENSG00000279886, ENSG00000258186, CD99, AC016773.1, ALKBH1, SNORD114-5, MTRF1L, IZUMO4, KDM7A, ZC3H12A, SNW1, RN7SKP34, VIRMA, RNA5SP211, CCDC57, AKAP12, LINC01856, LINC01134, MXD1, DBF4B, CFAP20DC-AS1,
AC144450.1, SLC2A14, MDH2, RN7SL808P, ENSG00000255992, OGA, BBLN, MTARC2, RHOG, HHIP, MGAT1, SMG1P3, SAXO3, NAB2, FANCB, ZNF77, ENSG00000272146, ENSG00000254811, ID3, AL139280.1, FGFR1, AC006974.2, PABPC4, ATRN, PIKFYVE,
ENSG00000272145, SIRT1, NSRP1, ISG20L2, CDC42BPG, TCF7, PJA2, MAL2, RANGRF, MT-TA, LMAN1L, MRPS28, AL138895.1, GCH1, IGLV4-3, ENSG00000202249, ARL8A, AL392083.1, POLQ, RPL21P68, ENSG00000259784, PTGR2, SEC22A, ENSG00000274605, SPIRE2,
MTCO1P18, TARS1, PIP5K1C, ADCY9, CFH, AC084125.1, LINC02321, STAU1, FRRS1, EPDR1, ARHGEF4-AS1, RC3H1-DT, MIA2, ENSG00000225511, NIBAN2, RFX1, ENSG00000257718, DRC1, GLYATL1-AS1, KRTAP4-3, PGM2L1, PHLDB3, GSTA1, PLA2G15, RNU6-664P,
SNAP25, YTHDC2, WDR62, SLC35E1, TRUB1, IGFBP6, CHRAC1, FGF8, TRAPPC8, MED28, SERINC3, AL138762.1, CNOT7, LINC01781, ZNF516, HSPA4L, SUGP2, GAS1RR, SPIN1, ENSG00000260475, ENSG00000267209, PSMD6, ENSG00000217195, LINC01635, RGL3,
KPNA5, TNS2-AS1, AC093248.1, HP1BP3, CCDC81, ENSG00000278400, MYO1B, FAM221B, CD47, POLH, NTF4, DSG1-AS1, ZNF385A, NRAP, MCCC1, VSNL1, ZNF148, RANBP2, ENSG00000237057, ENSG00000254363, GMPPB, ZZZ3, LINC01347, RPS20, ATP9B,
EXOC6, BICRA, LOC105375924, RPF1, USP48, CAST, RAG1, CATSPERG, ACSS2, STEAP1, B4GALT2, RHCE, NAT10, NHLRC2, ENSG00000226515, IL12RB2, WASHC2A, RSPRY1, YJU2, AC134312.6, SLC38A1, ENSG00000233720, ZMYM5, KLKP1, RN7SL688P,
SP110, ENSG00000231802, CHRNB4, C5orf47, RAN, CDA, VCP, PITPNC1, KPNA6, KCNC2, COQ2, NXPH3, TRIML2, AL031665.2, NFIC, AC024575.1, ENSG00000283196, GAPVD1, SAXO2, SMIM2-AS1, PNPO, FAU, DEXI, CAP2, ENSG00000247324,
ENSG00000214826, KISS1R, POLR2G, ENSG00000240868, RELT, ACY3, GSDMD, GGACT, CFAP418, SOCS7, AL009181.1, ENSG00000253784, SSBL6P, HS6ST1, YTHDF3, MICB, AC091860.2, KREMEN1, HSPBP1, AC005823.1, ABHD17C, SLC24A1, NRAD1, MAMSTR, POU2F2,
NRL, LINC02853, TRIM59, ITGB1BP1, ACAD9, ENSG00000283627, PGAP3, VLDLR-AS1, SMAGP, PPP1R9B, NHEG1, AC068987.2, ENSG00000267764, CHAT, ENSG00000259084, AC073508.3, PSMC3IP, KLHL20, RNU6-279P, SYCP2, AC048341.2, AC015849.2, EGFLAM, ARL4D, SLC17A8,
GRHL3, RAB11FIP5, MYOM1, ESRP2, SEMA6C, ENSG00000240063, AC007663.3, GTF2IRD1, KDM6B, LOC101927702, ATF5, MIR4435-2HG, PSAPL1, ZNFX1, ENSG00000249960, GUSBP11, PCNX2, DOCK6, ENSG00000277460, SFT2D1, NME2, LINC02201, GMIP, IPO5, LINC00620,
HARS2, PCSK4, ENSG00000227543, LINC03100, ANKRD23, SPRED2, USP4, MIR4672, WNT10A, CPM, PDXDC1, H2AC13, SNHG17, POLR3E, FIBCD1, CTH, ELOVL6, DOCK11, KDELR1, CERS4, ENSG00000225173, PPCS, ENSG00000224671, ZNF823, FAM8A1,
CCNG1, SMG9, ABL2, CALHM5, AC006974.1, MESD, MTND5P23, VPS51P18, YIPF4, TUT7, ARHGAP29-AS1, MID1IP1, BORCS7, FAM3A, PARP2, RPS3AP47, P2RY1, DNAJC13, SAP30BP, LACTBL1, ADCK1, ENSG00000259984, MAVS, EXOSC6, AC006960.3,
RPS6KA2-IT1, ENSG00000232022, ENSG00000264545, RANBP6, CAMLG, MIF4GD, GCSH, ENSG00000227589, VPS50, GART, MIR297, PIK3R2, ENSG00000249740, GLOD4, ENSG00000267532, ENSG00000229440, ENSG00000264668, LGALS7, LARP6, ZNF221, MAN1C1, GSAP, GNAO1, SIN3B, NFKBID,
ENSG00000274547, LRRK2, ACSM1, DEGS1, NIBAN3, RBM22, ATP1A1, CAPN13, SNORD13P3, KLHL3, MOGS, MROH5, NOMO1, RABGGTA, UBE2Q2, AQP11, SCIN, SCAF8, TYSND1, RPL24, CEP57L1, SLU7, ADGRL1, ENSG00000264907, AC005332.4,
KC877392.1, KRT39, ZFP36L1, TMEM175, SPECC1, CTTN, LIMS1, CCNH, RNF125, TSEN34, RNU12, ENSG00000263369, PCSK6, SLIRP, NFKBIA, DDR1, HOXB-AS1, TBC1D4, RASGRP2, RNASEH1, CEP164, OAS3, GATAD2A, AC026691.1, DEFB121,
EPHB6, ETNK1, CRBN, ENSG00000228167, OR52E8, SCAANT1, MAD2L1BP, ENSG00000203709, CTSE, AC011481.1, PHYHIPL, LOC101929609, ADAM17, ZNF653, FICD, HDAC4, HYCC2, RESF1, RPS27A, USP27X, IL23R, MTFMT, CAMKMT, MARK2, ENSG00000246877,
MGMT, ENSG00000146147, HELLS, BSN, FAAH, PES1, ZNF12, AC012360.2, NEMP1, ENSG00000233526, SLC67A2, RPLP0P2, PRKCQ, MIR4679-1, COQ4, LINC01671, MORC4, RALGAPA1P1, ENSG00000225176, SMPDL3B, NR6A1, UBFD1, KIAA0753, SLCO5A1-AS1, TGFBR1,
LOC105370941, AC100778.3, GFM1, APC, AP2M1, SNRNP27, MOBP, UGGT1, SNX5, SCN4B, LAMP1, SRPRA, LRRIQ4, LOC105372424, NGDN, FAF1, AC013401.1, LOC124900476, ZNF704, ENSG00000234928, MAPK9-DT, EIF4ENIF1, ABCF3, RBM33, AL080276.2,
RNA5SP273, ARMH4, LOC100420803, AF233439.2, BLCAP, EIF3M, ENSG00000115239, EPSTI1, SNX15, FSCN2, DPY19L2P2, ENSG00000223721, UBALD1, ARHGEF16, TRAM2-AS1, HLA-L, USP39, NTF3, MAP2K4, OSGIN1, ANAPC4, ATP6V1B1-AS1, ZNF786, CALR3, AL353708.1,
MIR320A, TDO2, ZSCAN2, NOS2, BET1L, DTNBP1, CMC2, ENSG00000279030, ALKBH3, TSPAN18, AC006449.2, ENSG00000064489, NCR2, PSMB3, AL138899.1, PAWR, C1orf159, MAPK4, RASSF9, RRAS2, KDSR-DT, GASK1B, AC125494.1, CCDC88B, ENSG00000280987,
P3H2-AS1, ARHGAP24, TBX3, TATDN2, ENSG00000223725, NCK2, ENSG00000254497, KCNJ8, LINC01637, ENSG00000236538, ENSG00000227175, PIN1-DT, MARVELD2, MYO9B, KBTBD11-AS1, LOC124906712, TBC1D12, AL355482.1, SYPL1, NANOS1, EVL, CTNNA1, RPL5, XK, OSCP1,
BRI3BP, AL132857.1, RANBP10, AC010336.1, C8orf44, COMMD8, SLC2A3, GNAS, ENSG00000263884, MYCL, AL450344.3, GLIDR, MTND3P16, TRBV20-1, PKN3, PVR, RABL2B, TUBGCP4, PCDHB17P, ENSG00000254170, REX1BD, LOC124900334, SEPTIN7-DT, RNF224, RAB36,
DESI2, GLS, WFDC2, TMX3, PPP2CA, RASGRP4, SH2B3, PIMREG, ENSG00000124593, GMPS, MUSK, SEC24B-AS1, ENSG00000256672, MIR4999, AZI2, USE1, NSUN2, WDR89, LOC105379030, SMC4, AAMP, WDR53, ENSG00000278708, AKAP7, TNFRSF1A,
ENSG00000266959, ENSG00000270316, ENSG00000205105, CUEDC2, TRAV3, VKORC1, EBLN1, RPL7AP27, METAP1, ANKS1B, RPA3, NEPRO-AS1, G6PC2, PROSER3, ENSG00000266149, LOC124900268, DDX1, AL442128.2, HSPA1A, MACF1, ENSG00000237525, FAM135A, SYNC, ENSG00000233766, STOM,
SREBF1, INTS11, RNU4-76P, CLK3, EPOR, ENSG00000216775, LOC107986837, TICRR, HTR1F, AL158832.1, QARS1, MBD3L1, IL17RB, PELI2, ENSG00000235354, ENSG00000230731, CALCP, MRPL51, RAMACL, DACT3-AS1, MMP27, AL358072.1, ENSG00000260219, C12orf57, MED24,
UBAC2, MVK, PTPN9, ENSG00000273586, TULP3, TIMP2, RNU6-1300P, PPP1R3A, DRAXIN, MRPL15, WDR25, NME3, DGCR5-1, TMEM263, NCDN, ARHGAP18, CIDEC, FOXH1, COX5BP2, RNF169, FLJ46284, ASCL5, LOC105372480, NEK3, B3GNT7,
IPO7, TTLL9, ZNF57, GPT2, NDUFB2-AS1, ZUP1, CFTR-AS1, SLC37A3, ZNF821, RNF149, ENSG00000222024, EMC10, DGAT1, KLHL27, DNAJC1, DMKN, SCN1B, MAP7D1, TRBV26OR9-2, TRMT2A, HCG22, RBM42, ENSG00000235944, LOC124900552, DBI,
ZSCAN10, DPH6, STX7, IFNL3, KANK1, EGR2, KRT23, AC005332.1, AC022535.1, NAT14, ZNF468, AC009133.4, SLC12A8, LOC107986768, C8orf58, FAM81B, MAP3K10, ELL, NUP42, KHSRP, CASP5, PCDH9, SPIDR, CRIM1-DT, ENSG00000214405,
RRAGA, LINC01327, GDF9, ZNF24, AC012339.1, ENSG00000261522, PPP2R5E, HABP2, APBB2, INTU, MEGF8, GAB2, HSPE1-MOB4, LRRC4B, ZNF621, LY6S-AS1, TTI2, MCFD2, TRANK1, MTERF1, GBP5, LRIG2-DT, PNMA8A, TAOK1, SLC5A6,
CDK2, LOC400622, MGC16275, ENSG00000229251, ATP5F1AP3, GINS1, RGS9BP, AC107294.1, SGMS2, LAMB2, CYCS, ATXN2L, KIF1B, AL589684.1, ZNF865, BDH1, MAP3K7CL, LOC124904795, DENND11, ENSG00000141858, CDC25B, HOXD3, FBXL4, NRM, SIGLEC14,
RUSC1, ALS2, DPH5-DT, TEX48, ZNF227, ENSG00000275406, DYNLT1, TEKT4, AC117386.2, OR56A4, AL139246.4, RHPN2, PNRC2, ZNF7, AC096920.1, IL1R1-AS1, GBF1, AP001330.4, ADIRF, PMP22, STK17A, PANK4, PRKD3, ALKBH4, GALK1,
ENSG00000259132, CFTR, AC079910.1, GPNMB, GSTZ1, DYNC1H1, PPM1A, DEDD2, CPTP, ENSG00000227295, HGFAC, ZNF324B, TPI1P2, STEAP4, RAB30, DSG4, LINC02547, CHD1L, IFITM3, SNHG32, SLC27A6, GABARAPL2, CPNE9, AC116312.1, SLC2A13,
NRSN2, ALDH1A3, ENSG00000255823, KANTR, LOC124900430, CCL26, TP53, TUBB8, TFDP2, ARL1, NALF2, PAK5, AL355001.2, TAF4, EIF6, LOC101929536, C1orf216, RAD54B, AL008635.1, PLEKHH3, HNF4A-AS1, FNDC11, SIRT5, TRIM21, ENSG00000279271,
CDK4, GCC2, ENSG00000251644, PPWD1, ANKRD9, MBOAT7, SNRPD3, VTI1A, PHKG2, AP000692.2, BTN3A1, CSF2RB, CLDND1-AS1, LAPTM4B, AC073263.2, ATP5PF, SQOR, LOC124900291, PRAME-AS, VSIR, PTPRK, EGFL7, POLR2H, LZIC, APOL5,
AC073283.2, PRPF40A, ETFB, AP001619.1, AP2S1, ATIC, AL359232.1, MRRF, ECH1, DPM2, FOXN4, GAL3ST1, MICALL2, SUGT1P1, RAB8A, TMEM54, EZH1, TLK2, KLF7, ENSG00000244167, BEST3, AURKA, SGCB, ZNF493, ZNF586,
ENSG00000250422, WDR48, TRAM1, CFAP184, ZNF433-AS1, PCNX1, CAPN2, AC083880.1, NR3C1, AC016876.3, PRR5, GDI2, PGAM1, LINC00839, FAH, SH3BGRL, SESN1, ENSG00000272822, ENSG00000273270, ENSG00000280083, ABHD14A, CNBD2, SYS1-DBNDD2, SLC19A3, C16orf46-AS1,
CD163L1, ZC3H11D, PRKG2-AS1, MESP2, CTC1, PRNT, LINC01480, RPL7P6, JARID2, CTDSPL, TRIM35, ENSG00000256164, TOMM20L, ATAD1, ENSG00000279114, ENSG00000277072, GIT1, RNF212, TMEM237, ENSG00000279913, EIF3EP2, CROCCP1, TMEM106B, DCAF6, MIR3651,
APOC1, VRK2, DMGDH, TRIP4, USP19, NFE2L3, NECAB3, MIR8079, FLOT2, GPD1, CAMK2D, TTC14, PLEKHN1, AC126177.8, MRPL14, PITX2, ZFAND1, TFR2, LRRC15, COX7A2, GIHCG, LINC02542, RRP7BP, ENSG00000187870, VPS35,
IGLVV-66, ENSG00000251526, CBLB, SFXN1, HS3ST3B1, KCNIP2, OTUD7A, STRADB, NECTIN1, ZNF320, MT-ND4L, RNF32, ENSG00000271380, SNX29, DRC9, SDHAF2, VPS4B, BIRC6, CMKLR1, RCN1, LL0XNC01-250H12.3, PCTP, BRAF, ENSG00000204685, LINC01109,
MRPS15P1, ENSG00000279218, COQ8A, GNB5, MDM4, TMEM151B, LSM14B, LINC01748, STK40, JAG1, LOC105371062, ENSG00000282996, ENSG00000221990, ELOA-AS1, MMP11, ZAR1L, COL21A1, AC037486.1, TMLHE, GPATCH2, BHLHE41, UBE2Q2P2, ZHX1, MAN2A2, ENSG00000250600,
AC018761.2, AC011005.4, CAPZA1, MTMR3, COL4A2, PPP2R5A, PRICKLE2, UBXN2A, RNVU1-3, PARS2, CHROMR, TPI1, IQCB1, YTHDF2, KIF21A, PPIP5K2, PPP1R15B, CYP39A1, AC013451.2, CFAP92, RASA1, KRAS, CA3, GPRC6A, STX17,
CARS1, NEK1, UPF3A, PUM3, ENSG00000262304, ZKSCAN4, LINC02128, RPS17P7, MYDGF, MIR633, MIR132, NAPA, TMEM200A, NDUFB5, XPO4, ENSG00000283251, ENSG00000268869, ENSG00000236862, P2RX5, MT-TN, LINC02535, RPL18A, C15orf40, FBXO38, ENSG00000270980,
ENSG00000237980, ATP5MF-PTCD1, OS9, ETNK2, LSM4, GLUL, XPNPEP1, METTL6, LINC00533, OLAH, ENSG00000252580, NOX4, SNRNP40, MYO1A, ENSG00000235879, NDUFC1, PSMA3-AS1, ENSG00000216519, ZBTB7A, ENSG00000236504, CCDC150, ENSG00000235079, UBR2, GSTA2, TMEM45A,
MIR548H5, PLA2G4D, FUS, DLX4, CBLC, TBP, SNORA24B, LINC00240, DHX16, FAM47E-STBD1, ENSG00000238266, ENSG00000235787, KCNMB3, SNHG4, ZNF516-AS1, PSMA6, PSKH2, RPS3P4, SEMA4D, LOC107984195, GTF3C1, ALG1, ENSG00000255517, CLIP2, TAF1C,
ZNF385B, RPL26L1-AS1, HAUS5, RPS21P5, MAST2, AL138694.1, ABCF1, CIMIP5, ENSG00000219653, COPE, GUSB, A2ML1, ZBTB16, ENSG00000258082, DCTN6-DT, RAB22A, PRP4K, ZNF564, PCDHB7, MAP3K4, AC104260.1, ORMDL2, MYOF, PSMB5, CERS2,
SLC25A12, CPSF2, LBR, AC127521.1, C2CD4D, AC113615.1, KCNN4, ENSG00000240774, CDCA2, SNCA, ZNF888, UTP4, SELENOW, ST3GAL5, SCAT1, DUS4L, AC135048.3, ADRB3, TYMP, UTP14A, TGDS, RAB19, SFMBT1, MTFP1, AC243967.3,
PAXBP1-AS1, MRPL34, MRPL58, RPL30P9, RPS17P6, PLPP5, FTO, HEXA-AS1, ARHGAP10, ENSG00000260174, ENSG00000269139, MEGF6, ENSG00000228327, TRAF3IP2-AS1, ZSCAN26, MIR5700, TMX2-CTNND1, GADD45GIP1, ENSG00000226285, RNU6-1233P, NBPF15, ENSG00000235243, AL157813.1, MAP2K7, ENSG00000256128,
EML4, RNA5SP532, ENSG00000260342, HOXA11, HOXC9, ENSG00000253395, SLC25A20, THOP1, TOM1L2, AC074032.1, VIM-AS1, RGS18, UNG, DARS2, TUBG1, MIR548A2, AC114730.1, RABEP2, CDNF, MAP3K13, UBASH3B, EIF4A3, ZNF862, SYNE3-AS1, CD274,
ENSG00000249216, SUDS3, NRG2, FAF2, TMCO1, ENSG00000238059, RNU6-1261P, PTTG1IP, AC009154.1, CFI, GPATCH4, FCSK, AC010271.2, HMG20A, PDE1C, PPP5C, SULT1A2, Z99774.1, LINC00652, NOMO2, AC139493.2, CHRNA7, RN7SL346P, CRYBG3, LPAR3,
PRDM10, ENSG00000272721, OVCA2, IP6K1, HACE1, PLEKHG4, LRRC37A3, AD000671.3, AP2A2, RNF223, GPR180, CAPRIN2, RAB27B, IL6ST-DT, THAP8, MIR342, GIN1, HMGXB4, RAD51-AS1, PPP1R13L, DIP2B, MIR148A, SEZ6, HTR6, LINC01968,
UGGT2, MIER1, HMGB3P22, KHDRBS3, CALB1, KRR1, SIPA1, SRRM2, PSME4, PPP1R12C, TXNL1, CCNI2, DUSP10, RNU6-429P, DUSP5, MIR3913-1, ARLNC1, AC012358.3, TRAIP, RIPK4, GSKIP, SH2D4B, CANT1, SNRPF, AC099343.2,
SOX14, RAPGEF5, TTC14-DT, ENSG00000236569, ENSG00000271573, ENSG00000225513, WDR77, NEUROG3, GAK, STAT4, EPC2, B3GALT5-AS1, TCOF1, ZNF414, ENSG00000259088, STT3A, SLC27A2, IGLV11-55, TCTN2, PREX1, ZNHIT6, LINC02139, ANKRD7, ARHGEF2, ENSG00000228143,
TIMP3, PIGR, CDK5, EN2, SLC1A4, TOR2A, MBL1P, LINC02032, ENSG00000267140, SAV1, LIMD1, AC004917.1, ENSG00000231170, CHKB-DT, PIGM, PHLPP2, RMDN1, BCL9, ENSG00000257341, LINC01153, AC012306.2, PRSS12, AC114956.3, TRIM36, ZNF620,
KDM5B, ENSG00000270775, CZIB, ATL2, GNB1-DT, ENSG00000225521, SKOR1-AS1, LDHBP3, AC104187.1, RDUR, LINC01192, AF111167.1, ZNF800, CCDC184, LINC03146, ENSG00000278334, ZNF25-DT, CLSTN3, TOMM70, SH3TC2-DT, HLA-DPB2, ZSCAN5A-AS1, TNK2, ENSG00000259316, FRMD4A,
AC093277.1, AL161785.2, AL122008.1, SAFB2, ENSG00000237978, HTD2, LOC105371240, HTR7, RETREG3, ATP13A2, SGCA, CAMSAP3, PGRMC1, FAM174A-DT, ENSG00000261514, LOC100506405, SUCLA2-AS1, PDHX, FGF2, ZNF41, RMP24, HIKESHI, DLGAP1, GOLGA7B, DSN1,
B3GNT2, DHX29, CAMSAP1, ENSG00000259522, LINC01827, MCM9, MMP10, LSM6, MALAT1, ABCA9, FER1L6-AS1, USB1, BTG4, IL6, ENSG00000280435, MICA, LERFS, SPTB, IL23A, UPRT, SLC10A3, DCAF8L2, MYO5C, PLEKHB2P1, RLBP1,
PLXND1, DYNLT5, BBS10, KLK6, PTPN11, TRPM8, RNU6-173P, WDR43, ENSG00000255093, ENSG00000274259, GEN1, RPS9, LIFR-AS1, SRXN1, DSC1, ENSG00000282950, DEPDC4, EFNA4, ANKMY2, ZBTB7C, FAM218A, ZNF2, LINC02499, FAM171A1, SESTD1,
U2SURP, DNAJC17, ENSG00000282840, PIAS2, SAP30L, USP30, ABHD17A, SLC16A6, NUAK2, EXOC2, EP400, ZKSCAN5, LOC101928107, PKN2, NT5M, SUCO, SLX4IP, SUGT1P3, BTN3A3, FHL2, FAM156A, REXO5, NKX6-1, ENSG00000269533, KYAT1,
FOXJ2, LAMC3, RAB4A-AS1, THAP12P5, ANXA2R-AS1, RPL37, RNF215, PTRH1, LOC105374971, ARHGAP27, CDC42EP4, ENSG00000259467, LOC100420386, MT-TL1, KLHL41, AL031848.2, ELOA, ENSG00000258529, BOD1L1, EIF2B2, FRMD5, SOCS2, ZNF30, ZW10, TTYH1,
LYRM9, TSPAN12, ZMYND19, GOSR2, MMP2, DHX34, AC015912.3, ENSG00000244283, STX2, AHSA1, GLG1, ENSG00000178882, CST6, UBXN11, LINC01474, AC087190.2, KCNK2, SCMH1, CLN3, CGB1, ENSG00000224321, MIMS2, C3AR1, ENSG00000258311, UBE2V1P4,
REPIN1, ZDHHC24, FAM91A1, C9orf85, DUSP21, SH3BP4, ZNF559-ZNF177, CDK6, ENSG00000237929, TSPAN10, NOP58, TRAPPC1, ZNF354B, ZNF33B, DES, CBLIF, TBC1D22A, AL353708.3, AL161638.2, ZNF589, BNIP2, HECTD1, ENSG00000261067, AC022706.1, RNA5SP171,
ENSG00000226472, NAMPT-AS1, LOC100507562, ERICH3-AS1, LINC03040, LOC100422399, KCNAB1, ENSG00000231561, GSTA4, ABCD1, LINC02633, ALDH2, PMS1, GUCY1B1, TBXAS1, SOX13, MAEL, AP003064.1, MIR155HG, CCDC9, GGTA1, RBM15, PTDSS2, DMC1, CHST10,
TGFB3, NMT2, NUDT9, AL157888.1, CCDC102B, LDHD, PRR15, SRP68, C3orf18, E2F1, COX10-DT, MIR3117, KLHL26, FZD6, ENSG00000243243, CHAC2, KCNH4, COX8A, PBXIP1, AL451085.1, LINC01303, RBKS, KLC4, ENSG00000260233, RCL1,
BCLAF1, MOSPD1, ZNF100, RGS12, ENSG00000279369, GRIN1, CKAP2-DT, RIDA, LINC01612, DDX55, FAM230I, ENSG00000248170, ENSG00000256100, ZNF639, ENSG00000260430, LOC102724877, ACER2, ENSG00000248717, ENSG00000255073, DCAF1, DCLRE1A, RTN4IP1, GPX1, HACD3, MZT2B,
RAB27A, KLHL36, MIR759, RPL36A-HNRNPH2, GNPDA2, CCDC43, RRAGD, ENSG00000214999, MGC12916, TXNRD3, TBC1D2, ENSG00000234784, ENSG00000257252, ZBED3-AS1, PCID2, AC012081.1, LOC107985532, ST6GALNAC4, RNF32-DT, ENSG00000273004, TIMM10B, PLCL2, ACTRT3, MRAP2, TMEFF1,
MRPL4, SLC9A4, AHCYP4, ENSG00000279965, NRN1, MTND4P21, ABCG1, PYM1, MYBL2, RNY1, RNF8, SOX2-OT, HS3ST5, HOOK1, RNU6-253P, GCLM, TTC3, SCTR-AS1, RIPK1, COBL, BRSK1, ENSG00000269388, SMAD9, LRP5, HEXIM1,
CBLL1-AS1, RNA5SP331, TEKT1, CHEK2, AC051619.6, TYW2, ENSG00000256566, PLIN3, SNN, LEO1, LOC105373418, SMAD1, JMJD8, TMEM72-AS1, FOXK1, ZNF81, ENSG00000256378, CISD2, RIBC2, CCN3, MRPL53, ERGIC2, MGA, ATP2C1, MYO5A,
TMEM125, ZSWIM2, ARF3, ENSG00000188185, MIR4674, SLC2A9, TMEM243, ENSG00000152926, UBE2Q2P6, ADA, C14orf39, PRORSD1P, METAP2, REEP2, STARD6, ATP5MC1, PAAF1, PPP1CB, JKAMP, ARMC1, KIFC2, C7orf25, PKNOX1, ZFP42, PHOSPHO2,
NIT1, EFCAB6, ST3GAL1, LRWD1, ESAM, DAO, TMEM161B-DT, KCNJ11, LOC105378305, RTN3, HRAS, NSD1, COQ10A, BST1, ENTHD1, TMEM86A, PEX6, NAGLU, PBDC1, FAT3, EP400P1, IGSF8, IQUB, AATBC, ENSG00000281248,
LAMA5, WNK1, NUP93, NDUFA6, ENSG00000251636, CHDH, PPM1B, ZNF134, NFATC4, THAP5, AL807740.1, RAET1E-AS1, UNC5A, PPP2R2A, MRGPRF, RPS12, ENSG00000240667, HDC, CHPF, DNALI1, A4GALT, TEX55, BIK, PLAAT1, LHFPL3-AS1,
MMP19, AC097518.1, TMF1, PADI2, ZNF674-AS1, TNFRSF8, TAL1, ELOVL5, PXDC1, LINC02303, ENSG00000225407, KPNB1, ENSG00000267239, TXNL4B, C18orf32, LINC00707, NEMF, EOLA1-DT, ARMC7, RBM12B-DT, LYST, PLEKHA6, SRC, CAPN5, ERMAP,
DTD1, MAP1S, ECE2, DNAAF10, PLAC8, ARHGEF26, CRIP2, MTCL2, LOC124904642, COPS4, ENSG00000224616, ZNF436, GPRC5B, PAK6-AS1, SLC25A5, MAPK3, ENSG00000239793, SEPTIN11, SLC22A6, CFAP61, LOC124906140, MIGA1, GRIN2A, NAXD, PWP1,
TBL2, MPIG6B, ENSG00000229486, SUGT1P4-STRA6LP, ENSG00000226595, HCFC2P1, PLAGL1, YLPM1, MRPL37, DMTF1, LINC00648, GSTM4, MOB3C, SPRTN, FAM225B, ADAD2, FCHO2, AC010980.1, AC008750.5, RAP1A, ENSG00000237298, PAIP1, ZNF160, MCAM, AC110800.1,
KCNK9, MIR153-1, BTRC, AL160411.1, MLEC, ENSG00000149557, AC135012.2, AL023806.1, CALR, ENSG00000204188, CCT6P1, PALLD, ENSG00000280734, LINC02172, TP53INP1, TMEM183A, HCG18, ENSG00000255427, CBX5, SCAP, ITGB8, ACAD8, ENSG00000233058, MRPS6, EIF2B3,
UBE2G1, ZCCHC17, PEX11G, LOC101927609, ZMYND11, ENSG00000226840, G3BP2, ENSG00000248846, ENSG00000264589, ZNF212, AL022313.2, CEP350, AHCYL1, HEXD, RNF7, ABHD15, ENSG00000237174, TBC1D8, HNRNPL, B4GAT1, AC026347.1, ARHGEF39, SYBU, PCDH19, LOC124901619,
SYNGR4, AC127002.2, LINC01451, OR5K3, PGAP1, PHLPP1, AMD1, RPL9P13, ADPGK-AS1, WAPL-DT, XPNPEP2, CNKSR1, ENSG00000230990, ENSG00000214369, GABPA, PTPN2, ILKAP, SIRAL1, ENSG00000257296, CPLANE1, SAA4, SMC1B, TMEM120A, IL10RB, KRT86,
MEAK7, MS4A3, ARK2C, HEXA, CASK, CCND3P1, MIR3659HG, PCBD1, ENSG00000188223, FBXO9, CLDN18, YRDC, EIF3K, CCAT2, PRXL2A, CA5B, AC079305.3, ANKDD1A, ENSG00000248238, SYNRG, LRRC40, DDX24, CCDC47, ENSG00000232983, LPIN1,
VPS25, NIT2, CLDN3, MIR4787, LOC101928196, ATP6V1C2, C2orf15, ALDH7A1, SHOC2, FZD3, ENSG00000273345, MIR5689HG, LGALS3, ODAD4, AC073314.1, AP1G1, ANKRD62, GLE1, AC005786.2, CYTH4, EFNB1, ZBTB41, TATDN1, NCK1-DT, PMF1-BGLAP,
RNU6-58P, PHC1, SERPINB1, KLHL8, MDK, AL591504.1, BACE2, AL157937.1, ENSG00000219666, NR1D2, ENSG00000243491, CMAS, CCP110, ENSG00000243479, ASB15, RNU6-326P, CFAP20, NME7, BHLHA15, QPCTL, CHRNB2, ENSG00000224786, ENSG00000280755, URGCP, SMIM26,
LINC02433, RNMT, NUP43, ZNF92, RN7SL815P, LOC390332, SLC22A5, BAZ1B, NAPG, RPL6, CAGE1, CFAP68, EPB41L4A, ENSG00000249017, ENSG00000272967, PTGER3, VPS11, AC104036.1, LOC102723838, USP14, IL20, BANK1, RPL23AP27, ENSG00000278830, LRRC37A6P,
AC099811.5, TMEM108, SMG7-AS1, ENSG00000163602, NKX1-2, PEX10, DUSP19, RGS1, HSBP1L1, RNASE9, KLF11, ENSG00000260923, PEX7, CENPL, MELTF-AS1, FSD1, MED23, PLA2G7, ENSG00000240216, ENSG00000283142, IGLV1-47, LOC101927708, ENSG00000248050, OLFM1, CLASP2,
MAD1L1, GTSF1, EPHB3, LMO1, WDR5B, RIMS3, PRKDC, TYW1, MIR3622B, ENSG00000276507, ENSG00000224032, CIB4, LNCOC1, FBXO22, TACC2, ENSG00000225969, PRR4, PAQR8, SSBP1, ENSG00000227036, ZNF334, ENSG00000233509, CDC7, FAM81A, TSACC,
APOBEC3G, SNORD113-4, MRM3, ASTN2, LINC02901, ENSG00000258748, LOC105374593, SPAG5, ESYT1, AP001109.1, HELZ2, CCZ1, DNAJA3, NUP62, ENSG00000224110, CCNI, PPP2R5D, ENSG00000280177, CDV3, ITGB3BP, TRAV24, UBTD2, AMDHD1, MIR5698, IVNS1ABP,
DRD2, VHL, PDLIM4, TRMT10B, LOXHD1, BTBD7, AC083836.1, EIF1B, SAMM50, ZNF684, KCTD9, ENSG00000249540, SHTN1, FLVCR1-DT, OR52T1P, AC093627.1, RTL5, ZNF180, ENSG00000283580, TOLLIP, MIR3689B, TLE3, SLC49A4, BEND6, DNAI3,
AC123595.2, ENSG00000279879, ENSG00000264617, GSTP1, NEUROD4, IP6K2, LARS2, ADRA1A, MVB12B, GIT2, RPL22, FBXL6, SF3A2, SELENON, LOC105375168, PAPLN, DGCR8, RNU6-1191P, SLC35D4, ENSG00000237540, RAB40C, SRSF4, SESN2, C12orf42, HMGN3,
BTBD8, MRPS17P5, TTF2, OR7E14P, FLCN, RAB11A, THAP9-AS1, IVD, GDF15, TRAV1-1, AC022113.1, ENSG00000274562, CA11, TMEM123-DT, RIMS2, VPS53, ENSG00000221879, ENSG00000261437, RPL34P31, NDUFV3, HLX-AS1, ENSG00000227671, EML3, COL8A1, AL359317.1,
CALM1, CA14, PCDH1, TSPAN8, HNRNPA1P21, ENSG00000244573, SETDB2, ASRGL1, SYTL1, ENSG00000235943, MIR657, PNCK, CARMIL2, ARHGAP17, TFCP2, ZFHX3, ENSG00000267952, LRIF1, H3-3A, ENSG00000270435, ENSG00000257303, ENSG00000258777, KATNA1, B4GALNT1, FLYWCH2,
F11R, DENND6B, RNU6-1090P, ORC1, STARD4, APOBEC3H, AL138831.1, PGCKA1, MIR3591, CSRNP3, ENSG00000272916, RNF123, SASH1, AC079414.3, LINC00616, DSG1, TRIM2, CYP4F11, NAA25, APCDD1L-DT, LINC02015, BFSP2, LOC105375753, MCTP1, RAF1,
AC004908.2, PIERCE2, LRRC37A5P, ATP23, SMARCA4, SNORD13, LUZP1, EIF4A2, PPP2R3A, ENSG00000249149, CASC2, PUS7, POLI, SNHG15, LOC122455340, B3GALT6, MRPS31, AFG2A, HAUS7, ENSG00000260148, LOC105378209, LINC00609, SLC4A8-AS1, RPS17P10, TSNAXIP1,
RPL5P24, FBRSL1, EPC1-AS1, COPS8-DT, ATP5F1D, MAFK, ENSG00000267676, UQCC5, TSPAN19, ENSG00000270713, LINC01876, MS4A5, ENSG00000283549, ENSG00000227952, ATN1, ENSG00000259700, DDA1, ERVW-1, CDK5RAP1, UBLCP1, GAS5, GPATCH3, NCOA1, EHD1, PCGF3-AS1,
PBK, FAM161B, AL078581.3, CUX2, IARS1, TNFRSF11B, CACNG2, CD2BP2, ALDH3B1, MADCAM1, CYSTM1, ENSG00000242136, RHBDF1, MATN4, PRKX, PRSS30P, KPNA4, LHX4, ENSG00000263870, HBP1, RAB1A, CCNY, FIBP, LTK, RTBDN-AS1,
UBE2K, ENSG00000242073, PAOX, ARRDC3-AS1, UXS1, VN1R11P, ENSG00000254871, HPCAL1, SNORD113-9, ADGRA3, LINC02642, ENSG00000255139, KLHL22, AL031056.1, SIM2, MEIG1, AC002310.2, ARID5A, WDR35-DT, ZNRF3, ENSG00000145391, ENSG00000253564, ENSG00000255400, OXSR1, ZNF713,
IFNB1, INO80E, ATAD5, FBXL9P, TSC22D4, GAMT, BPNT2, ACVR1, LOC124901405, AC018653.1, ENSG00000244247, BICRAL, TACR2, PPP1R13B-DT, BRWD1, REEP6, ENSG00000267497, BATF2, ENSG00000224669, CLCN5, SMASR, ZNF143, SNHG26, EDN2, TRMT44,
ALG6, ATP8A2, DIPK1A, UBE2A, PDSS2, TMC2, MAP3K21, AC007405.3, ITSN1, UBR4, DTNA, RN7SL236P, SPTSSB, CENATAC, XPC, MRI1, TIGD5, AC011815.1, TRPC2, VWA5B2, EFTUD2, ENSG00000225979, MED19, LINC01014, CEP170B,
ZNF432, C1orf232, TUSC2, SOCS1, ITGB7, NTPCR, PRPF40B, SLCO2B1, GOT1, COG5, ARHGEF10L, USP46-DT, SARS1, PINK1, GAS6, DDX39B, ENSG00000269153, ENSG00000182912, METTL18, SLC52A3, SYT7, MMADHC, SIL1, CALHM4, FURIN,
PABPC1L, MYL6B, KIAA1217, ITGAL, IL22RA1, ENSG00000280048
